Organism: Homo sapiens
Source: Harmonizome dataset GWASdb SNP-Phenotype Associations
Set type: phenotype
Association: gene-phenotype associations by manual GWAS curation
Measurement: genetic association by data aggregation from genome-wide association and other genetic association studies

Genes (1636):
PRNP, SERPINF2, MTMR7, NRXN1, RGS7, PLCXD3, TMEM132D, ZNF827, FAXC, PKNOX2, WDR64, RPGRIP1L, CACNA2D4, HSP90AA1, MRPS21, SYT6, CSMD1, ZNF74, RERG, ITGA9, STARD13, BIRC5, NTRK3, SEPTIN9, MOV10L1,
JPH3, ECPAS, PCDHGB4, ANK2, CATSPERD, TCF4, LAMA3, SYT1, NEIL2, FHIT, RBFOX1, OPCML, GRIN2A, SP140L, ITIH3, TRIM26, CACNA1C, RYR2, CTNND2, DLGAP1, TSBP1, FHOD3, MCC, MYRF, NKAIN2,
NOTCH4, GRID1, ANK3, GPC5, MIR137HG, CDKAL1, FAM171A1, MAGI1, TAP2, NKAIN3, SDK1, TRIM9, SYNE1, MRPL24, GRM8, EGFLAM, PDE4D, VAT1L, RBMS3, ASIC2, HLA-DQA1, TMEM131L, GLIS3, CTNNA2, TMEM108,
ELMO1, CENPC, FSTL5, GRM5, CACNB2, OXR1, ADAMTSL3, TIAM1, KLF12, CNNM2, CSMD3, TENM4, JAKMIP2, CNTNAP2, LOC100507377, CCDC68, HLA-DQA2, PDE4B, ANKS1B, GPC6, NPFFR2, ITGA3, AGBL1, DPYD, NT5C2,
GALNT14, CEP112, CA10, MACROD2, POLI, POLR1H, JPH1, MAD1L1, AS3MT, NT5DC1, GRM7, CDH13, VAV2, SUN5, PHF20, CATSPER4, ACSS1, FGF14, PALLD, ANO3, TF, NOX4, TENM2, GLT8D1, VAV1,
ZYG11B, FOLR1, DNAH8, ATG5, BCR, WDR48, NDST3, MICAL2, PPP2R2B, NTM, LOC401324, FOXP2, PRCP, ZNF804A, NOL4, LRP1B, RYR3, GRID2, KCNIP4, C8orf34, ASTN2, RIT2, MUCL3, LYRM4, MDGA2,
GRIK1, MRM2, CCSER1, PYROXD2, MAP3K7, HDAC9, SLC14A2, CAMK1D, DDAH1, TCERG1, AGTR1, NEURL1, DCHS1, WWOX, RERE, PALB2, ASTN1, BRD2, PALS2, NCKAP5, MYRIP, ATXN1, ATF6, UNC5D, CNTNAP5,
UST, CNTN5, CYB5B, PSMA5, RNGTT, KCNMA1, TANC2, RAD50, TMEM132B, PPARA, NPAS3, SFRP1, SERAC1, MSRA, LOC339166, MAGI2, SHC4, LINC00536, BTNL2, PIK3AP1, SLC24A3, PBRM1, CACNG2, NXPH1, GFRA1,
KIF21B, PDE7B, ANTXR2, ZBTB16, MRAS, CNTN4, HINT3, DCDC2C, DHODH, ROBO2, ITIH1, PIEZO2, DAP3, VDR, RORA, FRMPD2, CDK8, ZNF365, BLMH, SEMA3A, DYNC2LI1, CORO2A, SNORC, PRKCE, ATP8A2,
RASGRF2, ZMIZ1, KMT2A, EPHB1, ANO4, MYO5B, PRPF3, CLEC17A, SNX29, HDAC4, GRIK2, AGBL4, GABRG3, ITPR2, DOCK2, DMD, ERG, ADARB2, PARD3B, CHST11, CRTC3, PCLO, DAB1, PSD3, PTPRD,
LOC643542, CTNNA3, AKAP6, DCLK1, SHISA9, ADAMTS16, NALCN, DPP10, ATRNL1, GUCY1A2, SLC39A11, ARL15, ERBB4, TSNARE1, COL13A1, MACROD1, LRRC4C, EYA1, LPP, DTNA, FOXP1, ESRRG, DDX4, HLA-F-AS1, SLC6A1,
NAV2, ATP6V1B2, KIAA1217, RELN, CHODL, PRKN, SDCCAG8, DLG2, FRY, SLC35F3, KCNAB1, STX8, BMP5, SGCZ, ELP1, ADAM19, PRKAA1, DCDC2, PDZK1, ARHGEF26-AS1, NFKBIL1, NALF1, PGBD1, NTN4, ST3GAL1,
SLC4A4, CMIP, HHAT, PTPRG, ARFGEF3, SPTLC1, SERPINB5, MTUS1, CMTM8, CLSTN2, BTN3A2, EPB41, COL23A1, PRKCH, MYO18B, SMG1, PRRC2A, BSN, PEPD, MUC22, CUX1, TBXAS1, CELF2, KCND3, PARVA,
MYO10, ITIH4, TSPAN18, SPAG16, DLC1, LOC285819, HS6ST3, GABRB1, NGF, KIRREL3, MARK2, SLC35F4, BTN2A1, ADCY10, PPA2, ESRRB, IMMP2L, LARGE1, TSHZ2, CACNA2D3, NAALADL2, NCOA7, USH2A, PDE10A, DOCK6,
ARHGAP22, LINC02694, SLC9A9, PIWIL4, TBL1XR1, PRKG1, HLA-DRA, PLXNA2, TTC33, PDE3A, ZKSCAN4, LMAN2L, TAP1, SLC2A13, SHLD1, CACNA1S, MIR99AHG, LINGO2, ZFPM2, RGL1, FADS1, NUMB, CAMKMT, LOC100294145, NBAS,
DNER, RGS6, SLC22A3, PID1, HK1, AGAP1, CDH4, NREP, NEK4, SEZ6L, HLA-DQB2, AMPH, DCC, GNL3, ZNF423, SORCS1, TCERG1L, NOS1AP, BCAS1, RASA3, SGPP2, ITGA11, SPTBN1, SPCS1, GABBR2,
BARX2, LOC284395, RSRC1, CSMD2, LINC03033, CDH23, MEIS2, CELF4, CSGALNACT1, DSCAM, FAM110C, SORCS2, ALK, MAPK10, TLL1, PDE1C, LINC00299, NWD2, TC2N, FOXN3, XKR4, DOCK9, COL11A1, NXN, VGLL4,
IRAG1, SH3PXD2A, PCBP3, ABLIM1, DYSF, ADAMTS19, KIAA0319, ADAMTS17, DIP2C, BTAF1, ZNF385D, MAST4, CYP3A43, RXRG, PDE11A, SYK, PHF8, DENND5B, ADGRB3, TNFRSF21, EXOC4, UNC13C, LAMP3, FIG4, KALRN,
PRUNE2, HIVEP3, FRMD4A, ARSB, ATP8B4, SLIT3, ATP2C2, SLC28A3, GMDS, TOP6BL, TNR, SLC25A21, QTMAN, PAPLN, PTPRT, CLYBL, CALCR, CASC15, BORCS7-ASMT, CMTM6, PLCB1, MAPRE1, B3GALT5, AK8, RBFOX3,
ADAMTSL1, KIAA1549, HABP2, ANKRD44, EDNRA, CRYL1, TVP23A, KCND2, DIPK1A, FASTKD2, NRXN3, QPCT, HERC6, TRAIP, NCAM2, DGKH, LIMCH1, PRSS35, MCTP1, FGGY, CAMK2D, ZFAT, GALNT17, GNAQ, SKAP1,
PGPEP1, BPI, KCNMB2, SAA2, THSD7B, BBS4, CDH12, LAMA1, NFIB, ZDHHC14, PTPN14, AK5, MLIP, POU6F2, DOCK4, MGAT5B, DNAH5, ADGRV1, DGKB, KCNIP1, DENND3, ABI3BP, ABCC9, LHFPL2, SLC24A2,
MROH2A, LATS2, TMEM245, VAV3, TTLL11, LOC100287329, SHKBP1, EPB41L3, CTIF, SP2, NRG1, ANO2, HYCC1, EMP2, PRDM16, GAREM1, LSMEM1, ADAM12, RFX2, EFNA5, PRKD3, MBP, GLT1D1, PCDH15, MOXD1,
SYNPO2, SRGAP3, SLC38A1, TRANK1, AKAP13, TMEFF2, FRMD6, SGMS1, PDGFC, NKAPL, ARNT2, FTCDNL1, ZNF385B, CCDST, CDKN2B-AS1, THRB, RNF144A, CADPS, SORBS2, CLMN, PTCD3, IFT88, NLRC5, PAQR5, ABCD1,
LOC100507564, LINC00578, CRYBG1, AUTS2, ADGRL3, SLC22A15, LRRFIP1, DOCK10, RAI14, KIF26B, RPL5, PLVAP, COL27A1, VPS13C, SMARCAD1, COL4A2, MRTFA, NFIA, HIVEP2, SMARCA2, RSU1, CACNA2D1, OTX2-AS1, KAT2B, ADAMTS14,
TTC39B, CELF5, ZZEF1, FAM135B, EEFSEC, ST6GAL1, PRKAG2, SERINC5, UBIAD1, PIAS3, ZCCHC14, PRDM11, RAB3C, THSD4, ENOX1, COL28A1, ERC2, ADAMTS6, PKNOX1, LRRC7, CHRNA4, CHN2, SOX5, GDA, SWAP70,
NOS1, CDK10, DECR1, VWA8, ITCH, TAF2, SNX8, TTL, KDM4C, CRYBB1, NDRG1, ECE1, MAN2A1, WDFY4, HK2, PIK3C2G, LINC02906, COMMD10, KCTD2, MYOM2, PTPRN2, PHF7, HECTD4, PC, SGCD,
PPFIA2, LINC00558, SNTB1, ADCY2, PRKCZ, YEATS2, SLC2A9, FAF1, LSM1, TOX2, SNAP91, BTN2A2, WWC3, AOX2P, MKLN1, CACNA1A, BCAP31, RAC1, DENND1A, CCBE1, ADAMTS2, CYFIP2, SHROOM3, HOXD-AS2, NLGN4X,
SYNE2, PLPP1, SPTLC3, PPM1H, FBLN2, EML5, ADRA1B, FGF12, STK4, VIPR1, CCDC184, CFAP69, EML6, ABCA1, EPB41L4B, COL2A1, PRIMA1, TOGARAM2, TAOK2, PSAT1, ATP6V1G2-DDX39B, ATP6V1G2, BCL11A, PLCG2, YAE1,
FURIN, DMRT1, STX18, COL22A1, APP, WHRN, CACNA1D, CYP39A1, ACSS3, KIF6, CGNL1, ING3, FZD2, LOC100132891, ANKRD27, DNM1, ITPR1, CPLX2, SLC23A2, PPAN, CALN1, TNNT3, TBC1D2, FBP1, GRAP2,
WIPI1, MYO5A, SEMA4A, SDC2, MC1R, CRTAC1, SACS, WSCD2, DLX6-AS1, RIPK2, RGS17, ATXN7, WDR37, ZFYVE28, FSTL4, ZNF716, RASIP1, TRPC7, MCTP2, SLCO1B1, CFAP61, SPON1, FUT9, ROR1, GABARAPL1,
FARSB, FRRS1L, LOC285692, SULF2, WRN, TLL2, SLC4A5, IL11, CUL5, RNLS, L3MBTL4, WBP2NL, NFATC2, SEPTIN3, WDR4, INPP4A, UOX, TNRC6C, GRM1, GALNT13, RIMS1, ELOVL6, RFTN1, NYAP2, SETD4,
EDNRB, PPP1R36, WNT7A, MAP3K9, TRPM1, SNX13, FLNB, NID1, COP1, SH2B2, BCAS3, TBC1D15, SENP7, KYNU, HNRNPC, ZNF831, PEX5L, STMN4, SHC3, FRAS1, EIF4E3, KCNQ3, LRRIQ1, FTO, NUGGC,
COL19A1, EDIL3, MICU2, ITGA1, MAPK4, PRIM2, NAGA, CATSPERB, SMAD5, THTPA, KIF5A, LRP8, FUT4, NIBAN1, TBCD, PDZD2, CHD3, PDE4C, EYA4, CCDC148, QSOX1, STK32B, PREX1, CARS2, DNM1L,
CCDC102B, SLC35A5, DOCK3, FGF10, NRG3, SLCO3A1, MCCD1, MDGA1, PLA2G4C, PRICKLE1, BFSP2, MGAM, FRMPD4, PCIF1, FMNL2, LOC100288974, MOB3B, CPQ, HACD2, MPRIP, CYP2E1, HDGFL3, DGKI, CDYL2, NCAN,
GALNT18, TNIK, TTC7A, ANKFN1, PCOLCE2, TMEM51, HECW2, ATP11A, RFC5, TLX1NB, DAPK1, ACSL1, KIAA1671, CRIM1, SLAIN1, SEL1L2, BDNF-AS, GTF2A1, KDM5B, INTS9, MED26, KANK1, CDK14, CNTN1, PTPRU,
MAGOH, SMYD3, SLC35D4, SLC67A2, HS3ST4, SERPING1, MTUS2, C1QTNF7, ANO6, SYNPR, ABTB3, SH3KBP1, KSR2, VTA1, GREM2, AOAH, GIGYF1, LENG8, SLC38A10, PPFIBP1, SLC3A1, ABTB2, ST8SIA1, IQCN, AKAP1,
MICU3, ANKRD11, ATP5PD, MSI2, FNDC3B, SERPINB11, PTK2B, ST18, SPP2, VSIG10, HPGDS, RGS11, AMBRA1, JADE2, FAM107B, CERCAM, EBF3, KDM3B, CILP, TIAM2, RAD54L2, PCSK5, SIRT3, MAMDC2, RALGPS1,
HECW1, CFAP92, RSPO3, DIS3L2, MRAP2, MIPOL1, MTCL1, CREB5, BAZ1A, CAMTA1, PREX2, OLA1, ZCCHC2, FAM81A, KDM1B, ZC3HAV1, GATA2, IRAK2, PLD1, ARHGAP26, WASL, ANXA10, LOC646736, KIF26A, LUZP2,
SYNDIG1, SAMD3, LARS2, SLC9A2, ANGPT4, RAD18, MEST, MPO, BEAN1, TCF7L1, CGGBP1, IGFN1, MYRFL, TMTC1, NR3C2, PAX5, KIAA0825, NUP37, CHST3, SYT2, LOC100506944, PKD1L3, SYNGAP1, SAMD5, EXO1,
OVCH1, SEMA6D, ENTPD6, ENPP6, FLRT2, CAGE1, OR8A1, PHACTR2, PDZRN4, NR5A2, CTBP2, RAB38, TEAD1, ERBIN, PIAS1, SLC37A1, FAM163A, TXNRD2, TMEM273, FHIP1A, SYN3, PREPL, UNC13A, DDX27, VAMP4,
MYH13, PRKCB, MYT1L, ANKS6, IGSF21, PLA2R1, JAZF1, LOC100506023, WASF3, LOC284080, CTNNAL1, SLIT2, SEMA5A, SEMA3D, PLEKHA7, FLJ32955, ZFHX2, TMEM117, RIN2, TRDN, SLC13A3, CNTNAP4, SLCO6A1, SLC5A1, TMEM267,
SLC1A2, ZFHX3, DCBLD1, SMAD5-AS1, EFCC1, TRAM2, SLIT1, TARBP1, DPYSL3, PLEKHA6, IQGAP2, LAMB1, TRHR, TNFAIP8, FOXK1, ITGA2, DLGAP3, MPC2, MOBP, ITGB6, TTC21B, ZNF85, NIPAL3, MPV17L2, RAP1B,
DFFB, OR9Q1, LINC00619, CD226, SAXO2, CNDP2, MAP2K4, GAP43, LGR6, AGAP11, CPSF2, KCNE1, FBLN5, PGAP2, ZEB2, COL4A1, RTCA, PPM1F, AP1G2, TMEM106C, SEMA6A, GABRG1, SGSM3, MTSS1, LRMDA,
LPO, EPHX2, POLR1HASP, LSAMP, MTHFD1L, PRRC2B, EHD2, PPFIBP2, TNNI3K, NCAM1, PTPRJ, SPOCK3, WIPI2, ROBO1, PTPRK, STAB1, MVB12B, PLD5, ANKS1A, HMCN1, GLI2, TMEM165, DNAH17, SNAP25, TRMT9B,
TNFSF11, ZNF592, BICC1, VTI1A, MAML3, USP34, DSCC1, STIM1, HLA-DQB1, MTRFR, INTS7, FBLN1, AKT3, VEPH1, SLC35F1, RAB3GAP1, PPP1R1C, SP110, ST3GAL3, CARMIL1, BANK1, ZBTB20, SLC18A2, GALNT16, LOC100506207,
CD44, ARHGAP8, PRPF40A, DDOST, SSTR2, LHFPL3, NPR3, NLRP5, COL26A1, KRT71, SORL1, E2F2, ALKBH8, LHFPL6, CYP2C9, RASSF2, PNPLA1, FXN, CNTN3, PAG1, DGKG, AFF2, STK24, ANGPT1, FARP1,
PAIP2B, TPCN2, VANGL1, SLC12A8, BACH2, ZRANB3, SRBD1, SUZ12P1, RASGRP1, TGFA, MYO3B, UBE2D4, FBXO30, TM9SF2, WDR72, PRR15L, GHR, PLCE1, RBM33, IKZF2, PNKD, LOC100507195, DOP1A, RENBP, PIGF,
SLC25A17, CRLF3, ZSWIM6, VDAC1, ALDOA, PKP4, LOC100128714, ME3, SV2C, SCD5, PTPRM, FOLH1, KCNJ6, ETV6, LZTS2, RPS6KA2, PKHD1, GABRR3, MASP1, SH3GLB1, DMRT3, NFRKB, CPSF6, OR51B5, CD34,
CPNE8, TTC27, PREP, PKP1, CACHD1, ZNF516, APBA1, SHISA6, SMOC2, MYSM1, KLHL32, BABAM2, SNX4, KIF13A, PRKAR2B, SRR, CHKB-CPT1B, PIK3IP1, GPR156, AKAP7, FREM2, GABRA5, GALNT10, DOK6, STYK1,
ASAP1, EHF, MAPT-AS1, COLGALT1, TSHZ3, OC90, NAT10, CADM2, DISC1, ZNF638, MYPN, IBTK, KATNAL2, FBXO38, TRDMT1, CADPS2, MARCHF1, EGFR, E2F3, KC6, IGDCC3, LINC00583, LRRN1, ITGAE, PIK3C2A,
MYO1E, SPOPL, SLC26A9, UBXN2B, MAP3K5, PDGFRL, SH3GL2, ABCA13, LOC100128993, SKOR2, KIF16B, CLECL1, MUSK, LOC339862, LEKR1, CERS6, SLC17A1, STIMATE-MUSTN1, REST, FLJ46010, TNIP1, UBE2Z, GATA4, VILL, EDA,
SPATS2L, ACOXL, PCDH9, TAFA1, PTPRB, EPC1, FADS2, FAM114A1, DPY19L3, SLC8A1, SLC17A3, SLC35H1, FAT2, PTGFRN, MMP16, CLASP1, MDN1, STEAP3, MBNL2, POM121L2, CNNM1, PCCA, ARID1B, LHFPL5, RPRD2,
RIMS2, NFKB1, COL21A1, SDK2, OSBPL10, NSMCE2, EPHB2, VCAM1, GRIA3, FREM1, MTHFR, CCDC88C, RASSF5, PPM1E, CAPS2, MED12L, FEZ1, CCDC141, F13A1, LIPG, HERC4, TRPM3, MTREX, ME1, DYNC2H1,
GABRB3, CALCOCO1, CFAP221, IFT74, TAF1C, GLI3, TEX14, RPH3AL, TTC29, SNTG2, PTN, FRMD4B, RBMS1, FYCO1, NEK7, ARHGAP12, REV1, MAML2, PIAS2, DAAM1, GLP2R, SRPK1, ZNF202, NPAS2, DAG1,
EIF5B, ARHGAP15, SCAMP2, DNM3, COLEC12, CLNK, MGAT4A, TAFA4, ARHGAP4, KIAA1755, URGCP, ETNK2, ANO7, DRD2, HUNK, GPR137B, PPARD, SACM1L, DOK5, RARRES1, NCALD, LDLRAD4, AMPD3, CKLF, CHST8,
BCL9, TSPAN8, CPNE4, TXNDC9, PLAA, TRAPPC10, KIF1A, FXR1, RNF123, TFEB, AK3, RAVER1, AFF3, LINC01550, CYRIB, ATF7IP2, RREB1, SPARC, ROR2, SP4, P2RY14, PIP4K2A, FLOT1, MPI, MECP2,
ALOX12B, TBC1D2B, LRRTM4, TCTA, FAM219B, DHX29, ULK3, CTSF, FERMT3, ZFP90, DCLK2, MAN2A2, CDC25B, LYZL4, TMEM132C, CACNB3, CCDC60, GNAI3, TLE4, ITK, DMTF1, GMPR, EFHD1, USHBP1, RTN1,
SCN1A, ELOVL2, GOLGA3, GPSM3, TMEM243, NUCB1, CUL9, WDR54, HDHD2, COX5A, COL25A1, PLEK2, FAM151B, PDLIM3, FUNDC1, SCN5A, BABAM1, FLNC, MAP1B, SETBP1, ZNF490, IER3IP1, GRIK5, FBXL18, FAM169BP,
ATP8B3, SGO1, PERP, TDRD9, OXTR, ELOA2, ZMAT3, GPM6A, BMPR1B, LMAN1L, ZFYVE16, ARL5B, LMBR1L, MTMR6, HRH4, CRNKL1, BPIFB6, RBM15B, CCDC3, TRIM71, MSH5, RAB3IL1, SLC39A8, TMCC3, LHX6,
PLLP, GARNL3, ITSN2, RUFY1, ACSM1, PTPA, GATAD2B, FOXO6, EIF3F, SLC27A1, CRACDL, PVT1, SELPLG, PPP2R5C, CATSPER3, PLCB2, GPR139, GPHN, IFNLR1, MXRA5, OR5M1, CHMP7, PSORS1C2, CDIP1, SORBS1,
CDKN1A, IFRD1, LINC00113, ARSA, RIC8B, OPA3, UNC5B, TRPT1, STIP1, BRWD1, PRSS3, PAWR, GRK5, KIAA1549L, KCNH5, POLR1D, MMP24, SLC39A1, MYOM3, DNMT3B, CFAP43, IL16, UGT1A10, NFIX, ADIPOR2,
SPINK13, STK32A, CHRND, NHEG1, AGBL3, AKAP9, LIAT1, TMCC1, APOO, CAAP1, CBX2, FERMT1, HAL, NR2F6, CTSH, SMOC1, FHIP1B, RASSF4, TRPM8, FRMD3, EPB41L2, DMRT2, LOC343052, RASGRP4, DVL3,
BASP1-AS1, BMAL1, EFCAB8, DENND4B, SH2D3C, TRAF3, ENTREP1, IGF2BP3, TMEM63C, NT5DC3, ARHGAP31, SUPT3H, PRKCA, KIF5B, HLA-DOB, ABCB4, ACSL6, POLR3A, CNTN6, RALBP1, TACC1, FMO6P, KIRREL1, MAP7, CDH8,
LINC00240, MARCHF5, SNX6, TLR1, MTARC2, FBXO11, ERCC4, POLR3B, MFHAS1, C15orf32, PARP15, SIAE, PHEX, ATP8B1, ATXN7L2, SVEP1, TVP23C, MAGI3, ATP6AP1L, AHI1, SORCS3, ADCY3, NCOA5, SLC7A10, CREG1,
KCNJ11, FGD2, MOGAT1, ANKEF1, TRIO, NME8, GARRE1, NOAZFP, SLTM, NEDD4L, ZNF805, CCDC69, PKD1L2, LY86, RIT1, RNPEPL1, PPM1K, IFT172, AKAP5, CAPN13, TTC1, PRR11, ARAP1, PTPN21, EDARADD,
SULT6B1, WDR7, ZNF544, LOC100652824, CBFA2T3, REEP5, FAT4, CRYGC, TRIM44, CC2D2A, TRPS1

Set: behavioral abnormality
An abnormality of mental functioning including various affective, behavioural, cognitive and perceptual abnormalities. (Human Phenotype Ontology, HP_0000708)
Link: http://jjwanglab.org/gwasdb/gwasdb2/gwasdb2/go_trait/HP:0000708
